Organism: Homo sapiens
Source: miEAA, NPInter mature

microRNAs (60):
- hsa-miR-500b-5p
- hsa-miR-381-3p
- hsa-miR-190b-5p
- hsa-miR-224-5p
- hsa-miR-369-3p
- hsa-miR-374a-3p
- hsa-miR-302b-3p
- hsa-miR-520d-5p
- hsa-miR-139-3p
- hsa-miR-10b-3p
- hsa-miR-299-3p
- hsa-miR-200a-5p
- hsa-miR-30e-3p
- hsa-miR-30d-3p
- hsa-miR-27b-3p
- hsa-miR-520c-3p
- hsa-miR-6866-3p
- hsa-miR-493-5p
- hsa-miR-34c-5p
- hsa-miR-339-5p
- hsa-miR-373-3p
- hsa-miR-5688
- hsa-miR-1298-5p
- hsa-miR-125b-5p
- hsa-miR-520e-3p
- hsa-miR-33a-3p
- hsa-miR-4319
- hsa-miR-495-3p
- hsa-miR-3681-3p
- hsa-miR-190a-5p
- hsa-miR-302a-3p
- hsa-miR-340-5p
- hsa-miR-10a-3p
- hsa-miR-520a-5p
- hsa-miR-142-3p
- hsa-miR-4458
- hsa-miR-409-5p
- hsa-miR-382-5p
- hsa-miR-371a-3p
- hsa-miR-302e
- hsa-miR-300
- hsa-miR-4500
- hsa-miR-125a-3p
- hsa-miR-33b-3p
- hsa-miR-30b-3p
- hsa-miR-362-5p
- hsa-miR-141-3p
- hsa-miR-144-3p
- hsa-miR-372-3p
- hsa-miR-520b-3p
- hsa-miR-5590-3p
- hsa-miR-429
- hsa-miR-216a-3p
- hsa-miR-374b-3p
- hsa-miR-188-3p
- hsa-miR-3118
- hsa-miR-1306-3p
- hsa-miR-129-5p
- hsa-miR-302d-3p
- hsa-miR-3167

microRNA set: aHIF
